Organism: Homo sapiens
Source: Gene Ontology annotations
Aspect: biological process
Evidence codes: IBA biological aspect of ancestor; IDA direct assay; IEA electronic annotation

Genes annotated directly (3):
- ANKH: involved in, IEA
- ENPP1 (ectonucleotide pyrophosphatase/phosphodiesterase 1): involved in, IDA PMID:10513816; IBA
- ABCC6 (ATP binding cassette subfamily C member 6): involved in, IEA

Shown not to apply (1):
- ENPP3 (ectonucleotide pyrophosphatase/phosphodiesterase 3): involved in, IDA PMID:10513816

GO term: inorganic diphosphate transport
The directed movement of inorganic diphosphate into, out of or within a cell, or between cells, by means of some agent such as a transporter or pore.
Identifier: GO:0030505
Synonyms: inorganic pyrophosphate transport
Parent terms: is a inorganic anion transport
